# Etoposide Action Pathway

Organism: Mus musculus
Source: SMPDB, Enrichment Map gene sets
Note: members projected from human orthologs

Genes (18):
Sdf2l1, Ugt1a1, Dnajb11, Top2b, Hspa5, Pdia4, Ptgs1, Erp29, Hyou1, Ptgs2, Mpo, Ppib, Abcc3, Pdia2, Cyp3a16, Abcb1a, Top2a, Pdia6

Identifier: SMP0000442
